Organism: Homo sapiens
Source: Harmonizome dataset GO Biological Process Annotations 2023
Set type: biological process
Association: gene-biological process associations from curated gene annotations
Measurement: association by literature curation

Genes (7):
- ALCAM (activated leukocyte cell adhesion molecule)
- NELL1 (neural EGFL like 1)
- NELL2 (neural EGFL like 2)
- SEMA3A (semaphorin 3A)
- SEMA3F (semaphorin 3F)
- SLIT1 (slit guidance ligand 1)
- SLIT2 (slit guidance ligand 2)

Gene set: axon extension involved in axon guidance
The long distance growth of a single cell process, that is involved in the migration of an axon growth cone, where the migration is directed to a specific target site by a combination of attractive and repulsive cues. (Gene Ontology, GO_0048846)
Link: http://amigo.geneontology.org/amigo/term/GO_0048846
